# childhood acute lymphocytic leukemia

Organism: Drosophila melanogaster
Source: Alliance of Genome Resources disease annotations
Evidence codes: IEA electronic annotation

An acute lymphocytic leukemia occurring during childhood.

Associated genes (2):
- CTCF (CTCF): marker via orthology, IEA based on CTCF (Hsa)
- Tes (Testin): implicated via orthology, IEA based on TES (Hsa)

Identifier: DOID:0080144
Synonyms: childhood acute lymphoblastic leukemia; childhood ALL
Parent terms: is a childhood leukemia; is a acute lymphoblastic leukemia
